# thyroid cell line

Organism: Homo sapiens
Source: Harmonizome dataset TISSUES Text-mining Tissue Protein Expression Evidence Scores
Set type: tissue
Association: protein-tissue associations from automated text-mining of biomedical literature
Measurement: association by text-mining

Genes (707):
TG, TPCN1, SLC5A5, TSHR, PAX8, ADAT2, RET, TPO, TRAF3IP2, NKX2-1, CALCA, IGF1, RFC2, CHST14, MRO, IL17A, ACTR3B, DIO1, TRAF6, AKT1, INS, FOXE1, SLC26A4, NAA25, NIM1K,
TMEM184C, PTCH1, ARCN1, HRAS, WDR3, SST, TP53, CCDC6, IL17RA, IL17RC, PRPF6, TRAF5, ZNF20, FOS, IL17RB, CCND1, IKBKE, ZNF121, MTOR, RTN4IP1, ADCY2, ERP29, TSHB, DUOXA2, PTEN,
ADGRE5, CEACAM4, CDC40, TGFB1, LRP2, PPRC1, TMA7, TNF, CDH1, PLA2G1B, CDKN1B, KDELR3, PGK1, HSP90AA1, CASP3, BRAF, SSTR2, BAX, JUN, TNFSF10, ACTB, THRB, ACTG1, SSBP1, PCF11,
PRKN, GAPDH, DEFB114, RPL41, ZHX2, MIR183, SSH3, CDK2, CRYBB2, DUOX2, DDX46, MAN1A2, PCDHA1, ASCL1, ANO10, FN1, PRPF18, RREB1, PRKAR2B, TRAF3, PTPRJ, MADD, RPL31, FGF1, IL1A,
RASSF5, RPS6KB1, USF1, MMP2, SSH2, BCAS4, TUB, USP25, CD4, HMGCR, RASSF10, FLNB, IL17C, EGFR, IL1B, TAF10, ACTR1A, RAB1A, RBFOX1, ABI3BP, ESR1, SSTR5, USF2, ACTR1B, GAB1,
EXOSC5, TCP11, HPGD, TNFSF8, HLA-B, IL2, TRH, PABPC1, NKAP, FOSL1, RPL30, CDKN1A, CANX, PIK3CA, YEATS4, PLS1, PDE1C, ENO1, TNFSF13B, ANXA5, CBS, STAT3, TF, DNTT, PLAU,
BTG1, CALM2, CALM3, PKN1, CALM1, MIR346, CDIPT, CALCR, BCL2L11, SSTR1, CPQ, GUSB, PARP1, DUOX1, S100A4, SERPINB8, GNA15, RASSF3, RASSF6, CIITA, CXCL1, RBM23, IL6, PHKG2, GNA11,
IL17RE, GJB1, BTD, PPARG, MMP9, DNASE1, NRAS, PDE4D, CREB1, KRAS, FGF2, CASP2, PAK1, HNF4A, IL17RD, LGALS3, IL25, ASGR2, RPL10, EEF1B2, EEF2, RASSF1, EIF4A3, ASGR1, ATF1,
CEACAM7, BCAS3, DACT2, GRK2, UBE2G1, MBTPS1, ICAM1, PRKCA, PTGS2, PDE4A, H3C8, H3C4, H3C12, H3C11, H3C7, H3C2, VEGFA, TPM1, ADAP1, ZNF197, CD44, SLC2A1, SRC, RASIP1, CDKN2A,
HDAC9, KCNJ13, MET, RAC3, RAC1, PDCL3, FGF12, SLC5A8, HHEX, GADD45A, CD40, CTDSPL, FLT1, EXOSC8, GRK5, TNFRSF1A, CCND3, GHRL, RPL29, PCM1, ARRB1, PIGF, H3C6, CDK4, CD58,
HSP90B1, TMSB10, YBX1, DNAH8, CASR, CHGA, MIR130B, RPL3, H3C3, H3C10, CD248, MAP2K1, H3C1, BCL2L1, AZU1, GJA1, ARF4, HMGA2, MDM2, NAA10, STPG1, PRPF3, PTPN3, IRS2, JAK1,
PAK6, TXNL1, HSPA4, GPD1, S1PR2, ADORA3, RASSF2, TIMP1, MIR197, PRPF19, LDHA, AP1G1, UBE2G2, SEM1, CREM, SH3BP5, SAV1, CDH16, CTSB, TXNRD2, AJUBA, PPIA, CASP8, FLCN, IL17F,
JUNB, CCK, HNF1B, PRIMA1, PRKACA, TKTL1, DAPK1, PROM1, EIF5, TIPARP, DUSP6, IYD, AKT3, SLC15A2, SSH1, ERCC3, UBP1, ADORA1, ARF1, P4HB, PPIC, PDE4C, PSME3, CDR1, CYP24A1,
ADA, CTSL, KAT5, SLC16A7, MIR191, P2RY2, STAT1, MADCAM1, EXOC3, HLTF, MIR221, ZEB1, SCNN1G, CD40LG, ATF2, OXR1, PAM16, S100A13, ID1, KAT7, SLC16A8, JAK2, CIB1, RXRG, KRT84,
MIR25, DUSP5, SNED1, PROC, MAGEA4, MAGEA1, NRP2, DVL2, MAGEA3, RORC, NBN, TIMP4, SRF, SNORA29, CDK6, RPSA, XBP1, TIMP3, PTTG1, EIF2AK2, PDE1B, MAP1LC3B, CITED1, HOXB5, RAB27B,
SUMF2, TACC3, AURKC, MIR19A, MYH10, INSL3, CDC7, RIMS1, BAG3, LDHB, MIR100, PCCA, EEF1A1P6, BIRC2, CALCB, RLN2, GADD45G, VEGFD, TRAF4, XIAP, DEFB4A, SMPD1, SHC1, RPIA, HES2,
GHSR, TPI1, TPX2, ITGAV, DUSP1, UBE2N, SCRT1, BIRC3, CARD9, CEBPD, TPM3, STMN2, CA9, CA12, HNRNPU, SFN, BUB1, SHOX2, MAZ, CDC42, TLN1, GSK3B, COL18A1, CSRP3, SLC7A5,
FADD, THBS1, CNR2, TSG101, ESRRA, FGF17, MBOAT4, UGT2B17, ENO2, LY6E, MMP1, RXFP2, FGG, BAG1, CTSD, ERN1, UPRT, PSPN, PAX1, MAPK9, SCGB2A2, ITPA, TNFSF14, EEF1A1, UBE2D2,
BUB1B, SKP2, P2RY11, PPAN-P2RY11, HES6, TLR10, ID3, NANOG, MMP11, ALOX15, FSTL3, MIR31, FLOT1, SLCO4A1, YY1, CAPN1, TRAC, RECK, AIFM1, NFKBIZ, SCTR, VCAM1, CD48, FFAR4, MMP10,
RPL13A, BCL3, GPER1, APBB1, HSF1, PLCG2, CST3, CCN2, NME1, S1PR3, CD276, TFG, CD86, BCO1, NNMT, MIR17, TRHR, MMP14, MLNR, GABARAP, SPINK1, MMP3, RAMP3, CD244, KCNH2,
HTRA2, P2RY6, MAP3K20, DDIT3, SLC3A1, SDHA, CEACAM5, PAX9, PPP3R1, GFRA1, CD80, MLC1, ANXA6, IGBP1, OR10A4, OGT, EPS15, E2F1, FAT1, GART, NPB, S100A6, MBP, PGAM2, FANCD2,
SNAI1, RAMP1, IRAK4, FRS2, ESR2, PRDX2, AXIN1, NPAT, FZD1, HEY2, HSPB1, FBXW7, VIM, PHB1, CTLA4, SIRT3, FOXO3, PGAM1, RAD50, KLF4, CUL1, CGB7, BPGM, GRP, NDRG1,
AGER, SDHB, CGB5, TUBA1A, TIMP2, PGC, TCF7, SKP1, FST, CGB3, CGB8, TLX3, ENPP2, SOX2, TCF7L2, IL2RG, GDNF, KIF15, PTGES, FOXP3, CST4, REL, CHGB, CILK1, ABCG2,
ABL1, POU4F2, TPH1, CCR4, EIF4EBP1, CEACAM1, GCG, LGALS1, KRT8, PLD2, DBH, IGFBP6, PTGS1, CCNA2, CCNB1, DPP7, GRAP2, TNFRSF10B, NTHL1, CD63, KAT2B, SMPD2, TAAR1, SLC16A3, HK2,
THY1, ADAM17, ANO1, ADRA1B, MCM8, PRDX1, CSN2, NPPC, SERPINE1, H1-0, GCGR, NOB1, S1PR1, PDPN, PCYT1A, CNP, STIM2, TAFAZZIN, PTPN11, DNMT3B, LGALS13, VEGFC, CDC25C, DUOXA1, PCSK2,
WWTR1, TNFRSF11B, APLP1, GIT1, MMP13, HDAC1, ANPEP, FXYD5, EPOR, GFI1, FDFT1, THRA, MAPKAPK2, LCN2, IL2RA, PCSK1, STK3, MT1G, INPP5A, EGR1, SHC3, TRIB3, TBK1, CASP9, RPS27A,
SKAP2, COIL, CAV2, POLK, MAPK14, EPHA2, DUSP4, CLCN5, CORT, HSPG2, PTHLH, PHF1, LEPR, CYP20A1, TERT, IVD, PAM, BMF, BIRC5, MMP7, HEY1, NTS, MTHFR, STK26, NECTIN1,
OSTC, ARHGEF7, SYP, CXCL10, PLCG1, MCM7, LAMA2, IGFBP1, HNF1A, SERPINB6, WAS, TKT, ADM2, GLI1, SLC35A2, ITGA4, MCF2, PDGFB, CAV1, IGFBP5, FGF7, ENGASE, MUTYH, GOLPH3, MRPS7,
GZMB, LPO, NF1, CD99, EPO, SOAT1, RASD1
